# Sertoli cell differentiation

Organism: Gallus gallus
Source: Gene Ontology annotations
Aspect: biological process
Evidence codes: ISS sequence or structural similarity

The process in which a relatively unspecialized cell acquires specialized structural and/or functional features of a Sertoli cell. A Sertoli cell is a supporting cell projecting inward from the basement membrane of seminiferous tubules.

Genes annotated directly (1):
- TCF21 (transcription factor 21): involved in, ISS

Further genes annotated to more specific terms (1):
- RARA (retinoic acid receptor alpha)

Identifier: GO:0060008
Parent terms: is a developmental process involved in reproduction; is a epithelial cell differentiation; part of male gonad development
Child terms with annotated genes: Sertoli cell fate commitment (1)
